# ZNF84 (zinc finger protein 84)

Organism: Homo sapiens
Source: ChEA3 tissue library, skin
Content: genes co-expressed with the factor in samples of this tissue

Co-expressed genes (300):
FZD3, CPLX2, ZMYM2, ZDBF2, DMTF1, CPSF6, CNR1, DENND11, SMCHD1, CHD7, DDX17, CEP192, BRWD1, CNTN2, KLHL14, PRP4K, ADGRV1, RP11-365D9.1, MATR3, EPB41, PDE7A, ZNF462, PHIP, TIA1, ERVFRD-3,
GTF2I, KCND2, N4BP2, MSI2, RIF1, CHRNB2, FNBP1L, CTB-88F18.4, ANKRD50, WSCD1, ELAPOR2, ZNF532, DACH1, PLCH1, GABRD, CNPY1, MIB1, POU2F1, UBR5, FUBP1, KCNH8, PHF3, FAM184A, MDN1, PTAR1,
PNISR, TAC3, KIF1B, SFPQ, KCNH7, RLIM, PGAP1, RBM12, ZNF644, PCDH8, GPR88, VPS13A, PTPRZ1, LRP8, REPS1, MTR, RBM12B, DPY19L2P1, TUT4, SF3B1, CXXC4, LIG3, LINGO2, SETP22, MPDZ,
MEX3A, MED15P6, PAXBP1, BTAF1, CHD6, PCM1, CTD-2525I3.8, TOP2B, CRISPLD1, ANKRD36, SLC25A36, ZKSCAN8, SLC25A15P3, KLHDC8A, TMBIM7P, FAT3, GXYLT1P3, PPP1R9A, SOX11, FREM1, DPY19L3, CCER2, MON2, TRIM24, C1QL2,
SPICE1, MYSM1, ZNF92, RP11-424M22.1, PHF14, VN1R76P, MGA, CELF3, ILDR2, RP11-780M14.1, RP1-161N10.1, ATP2B3, RBFOX1, NRXN1, RP6-60B16.1, ARHGEF9, MGAT3, VDAC2P4, RP5-875O13.7, SENP6, ATP8A1, SEPTIN3, CTD-2151A2.2, TOX3, PBRM1,
CRMP1, LONRF2, GRXCR1, MTCO1P31, PLEKHG4B, ZNF551, RP11-788M5.3, TMEM200C, BRAF, GKN3P, TRAV40, RP11-718L23.1, IL2, LINC03052, RP1-57E3.1, JMJD1C, CELA2B, RP5-1033H2.1, LRP6, STOX2, GTF3AP1, RP11-486E2.1, MARK2P10, SOX1, ELOA3BP,
DPP10, CTC-523E23.10, RP11-566K19.9, WDR33, BIRC6, PRAMEF18, LRBA, ATF7IP, GSG1L2, ODF1, MSH6, RP3-400B16.2, SP3, ATRNL1, CAND1, BLTP1, PREX2, NUFIP2, FRG2EP, OR13C3, NELL2, PSMA8, RBM39, SPG11, DENND4C,
CDH23, OLIG3, RP4-669B10.6, ICE1, POU3F3, HNRNPU, STRBP, ADAM22, SALL3, SESTD1, RALGAPA1, SEZ6L, KCNH2, RP11-121C6.4, CDKAL1, RPF2P1, MAGI1, ICE2, CTNND2, PCDHA11, H2AB2, PIK3C2A, CCNJ, SORBS2, SPSB4,
ZNF736, HEPACAM2, PEG10, SIPA1L2, WRN, POLI, RP11-326L9.2, BSN, KNTC1, RP11-248E9.7, NEXMIF, DCC, USH2A, MSI1, TMEM151B, TMEM121B, IGF2BP1, UBN2, SMG1, CRYBA4, ZBTB37, KMT2A, TPR, PSIP1, NASP,
TARBP1, RP11-488L18.4, NKTR, RP11-1148O4.1, FRYL, KCNC1, AC114783.1, PSPC1, RP11-1023L17.1, KCTD9P6, ZNF711, UNC13A, ZNF638, U2SURP, NXF5, ZNF678, ZNF776, RGMA, PRTG, PANK3, RIMKLB, LPL, IGFBPL1, SYT9, PKIB,
SETX, KIF5C, QKI, KMT2C, CCNT2, WNK3, SMC6, ANP32CP, SPATA13, TUBB2B, BCL2, IGSF5, FXYD6, ZNF107, EPCIP, SECISBP2, PTPRD, RPL12P9, NSD3, USP9X, KRABD5P1, AFDN, GPBP1, RP11-528A10.1, TFAP2B,
RP11-216N14.5, NBAS, HMGCR, CASP3P1, ZFC3H1, PUM1, CSRNP3, ATOH1, DYRK1A, TASOR2, NXPH1, UBE3A, SOX3, SYT13, USP34, XKR7, PIKFYVE, SLC8A3, ADGRL2, ZNF423, POLA1, CTC-338M12.13, MAP3K4, RP11-335L23.2, NIPBL
